Organism: Homo sapiens
Source: Enrichr library Rare Diseases GeneRIF ARCHS4 Predictions
Set type: genes associated with a disease
Resource: https://www.ncbi.nlm.nih.gov/gene/about-generif

Genes (200):
TNFRSF1A, KHNYN, STAT6, CYTH4, DENND3, CTSZ, ADAM8, TLR1, ABTB1, NUCB1, HCLS1, XPO6, PHC2, LRRC25, CCR1, CYBB, ANXA11, SNX18, FMNL1, ARHGEF11, PRKCD, TLR4, SPI1, IL6R, CHST15,
IL10RA, CEBPB, GRK2, LRP1, CPPED1, THEMIS2, MSN, CSGALNACT2, NCF1B, ISY1-RAB43, GMIP, NOTCH2, TNFRSF10C, P2RY13, TLR2, HLA-E, FPR1, CD300LB, GLT1D1, MAPKAPK2, SSH2, RXRA, SLC6A6, HK3, PPM1M,
DENND5A, SLC12A6, WDR81, MCL1, PLEKHM2, ARHGAP31, TRAPPC10, BACH1, RASA3, SIRPB2, TLN1, IL4R, PNPLA6, ACSL1, PLXNC1, PSAP, CTDSP1, MVP, PIK3R5, ELF4, CSF2RB, NFAM1, BCL3, PPP1R9B, NCF2,
TEP1, ARHGAP27, VASP, LRP10, WAS, OSCAR, MYO1F, PTPRJ, TCIRG1, TMBIM1, GBP2, ARRB2, EFHD2, OGFRL1, TGOLN2, NLRC4, ADGRE5, MGAT1, ITM2B, SBNO2, LAPTM5, TMEM127, LILRB3, PLEKHO2, RNF149,
OGFR, GRN, C5AR1, AOAH, CFP, FGL2, PLXND1, LITAF, CD68, SH2B3, HLA-A, GPSM3, CTSS, STK40, GNAI2, NOD2, IFNGR2, MYH9, ARHGEF2, ADCY7, PTAFR, CHPF2, SIGLEC9, CYTH1, PPP1R18,
ITGAM, IQSEC1, LASP1, TFE3, EMILIN2, HCK, VSIR, CSF1R, IL17RA, HLA-B, LIMK2, AP5B1, SLC15A3, EHBP1L1, ZDHHC18, NBEAL2, RAPGEF1, MMP14, KLF13, EVI2B, ALOX5, MAN2B1, N4BP1, NADK, IL13RA1,
ACTR2, SIRPA, AQP9, LILRB2, LYN, MPEG1, PLCB2, TNIP1, ARAP1, RASSF2, ADGRE2, CD4, SH3BP1, NPL, TIMP2, PILRA, ARHGAP30, WIPF1, NIBAN1, TLR8, FOSL2, GNS, PICALM, IGF2R, RIN3,
CHST11, TNFRSF1B, DYSF, FURIN, SECTM1, TRIM25, APOBR, PACS1, ITGAX, PTPRE, FCGR2C, LAMP1, ZYX, PXN, TPP1, MYO9B, FCGR3A, ARHGAP45, SUN2, FCGRT, TBC1D2B, PBX2, MAP3K3, FGR, SMAP2

Gene list: Gingival fibromatosis 2
